peptidase activator activity
Canis lupus familiaris, Gene Ontology annotations

Binds to and increases the activity of a peptidase.

Identifier: GO:0016504
Parent terms: is a enzyme activator activity; is a peptidase regulator activity
Child terms with annotated genes: peptidase activator activity involved in apoptotic process (5); deubiquitinase activator activity (5); endopeptidase activator activity (20)
Aspect: molecular function
Evidence codes: IBA biological aspect of ancestor; IEA electronic annotation

Genes annotated directly (1):
- PCOLCE2 (procollagen C-endopeptidase enhancer 2): enables, IBA; IEA

Genes annotated directly: enables, IEA (8):
CAV1, CFLAR, CLPX, FBLN1, FN1, PCOLCE, PSME4, SVBP

Further genes annotated to more specific terms (29):
- A0A8I3NL89
- ADRM1 (ADRM1 26S proteasome ubiquitin receptor)
- APAF1 (apoptotic peptidase activating factor 1)
- APH1A (aph-1 homolog A, gamma-secretase subunit)
- APH1B (aph-1 homolog B, gamma-secretase subunit)
- BAD (BCL2 associated agonist of cell death)
- CARD8 (caspase recruitment domain family member 8)
- CTSH (cathepsin H)
- DMWD (DM1 locus, WD repeat containing)
- FURIN (furin, paired basic amino acid cleaving enzyme)
- LGMN (legumain)
- MALT1 (MALT1 paracaspase)
- NCSTN (nicastrin)
- NKX3-1 (NK3 homeobox 1)
- NLRP1 (NLR family pyrin domain containing 1)
- NRDC (nardilysin convertase)
- PSENEN (presenilin enhancer, gamma-secretase subunit)
- PSMD14 (proteasome 26S subunit, non-ATPase 14)
- PSME1 (proteasome activator subunit 1)
- PSME2 (proteasome activator subunit 2)
- PSME3 (proteasome activator subunit 3)
- PYCARD (PYD and CARD domain containing)
- SFRP2 (secreted frizzled related protein 2)
- TANK (TRAF family member associated NFKB activator)
- TIFAB (TIFA inhibitor)
- TIMM50 (translocase of inner mitochondrial membrane 50)
- VCP (valosin containing protein)
- VSIR (V-set immunoregulatory receptor)
- WDR20 (WD repeat domain 20)
